# LFY (floral meristem identity control protein LEAFY (LFY)) (part 3 of 5)

Organism: Arabidopsis thaliana
Source: UniBind robust binding sites
Method: ChIP-seq peaks with a well-placed motif match, within 1000 bases of a transcription start site

Genes with a site, most supported first, continued:
ECT8, NUA, AT1G79290, AT1G79300, MC7, MC4, ALDH5F1, ALIS5, GA2, AT1G79520, AT1G79529, PGK, FTSH12, NHX6, RAD23B, AT1G79660, AT1G09907, WRI4, La2, AT1G79890, AT1G09937, OFP14, AT1G79970, AT1G80133, AT1G80150,
AT1G80180, PSF1, AT1G80360, AT1G80400, PTAC17, TPR1, AT1G80510, AT1G80530, AT1G80850, AT1G09997, AT1G80970, AT2G01008, PDE331, AT2G01300, MPK17, STL2P, PFS2, CLE16, AT2G04005, PUX2, AT2G01690, PAP8, ATMAP65-6, AT2G01913, AT2G02050,
TOM3, ISPD, AT2G02510, CAND1, AT2G02570, CYP71B9, ARPN, AT2G02910, U2.10, AT2G04405, QUL2, AT2G03505, UPS2, AT2G03550, AT2G03780, AT2G03790, AT2G03810, PI4K GAMMA 7, AT2G04080, RNEE/G, AT2G04280, NUDT5, AT2G04495, AT2G04540, AT2G04740,
AT2G04795, ZAP1, AT2G05060, LHCB2.2, LHCB2.1, AT2G05220, AT2G05310, AT2G05320, AT2G05370, GRP-3, AT2G05760, AT2G05810, RIPK, GRF6, PSBX, AT2G07000, CAS1, AT2G07669, AT2G07629, AT2G07687, AT2G07632, AT2G07638, AT2G07722, AT2G07656, AT2G07658,
AT2G07775, AT2G07738, AT2G07795, AT2G07765, AT2G07741, AT2G07835, MCM5, AT2G11891, G3Pp5, GONST1, AT2G06075, AT2G14080, AT2G06185, AT2G14910, LTP, RLP19, AT2G06415, AT2G15340, AT2G06445, AT2G15560, OTP51, AT2G15980, AT2G16190, AT2G16240, AT2G16245,
AT2G06615, AT2G16340, AT2G16365, AT2G06625, PAP10, NERD, AT2G16530, AT2G06695, AT2G16586, ROC3, AT2G16790, AT2G16800, IDH2, AT2G17140, AT2G17410, RHA3A, CYCB2;1, MCA2, CSP3, SDG37, AT2G17905, AT2G07025, EMB2296, bZIP2, MPK7,
PPa2, AT2G18240, COAD, AT2G18310, AT2G18320, SDH1-2, LCV3, AT2G18570, AT2G18720, AT2G18721, DGK3, HA1, AT2G18969, SHT, AT2G19080, AT2G07115, AT2G07165, AT2G19270, AT2G19280, AT2G19300, AT2G07175, AT2G19340, AT2G19350, MIR156g, FVE,
AT2G19700, AT2G19710, HBT, LCV1, RPT2b, RIN13, AT2G20330, AAS, AT2G20390, AT2G20400, AT2G20410, TIM44-1, AT2G20515, FLA6, AT2G20605, PIA1, AT2G20635, AT2G20720, AT2G20721, AT2G20722, AT2G20723, ULT2, AT2G21200, AT2G21210, VHA-A2,
AT2G21430, AT2G21520, GRP7, MGP1, SKIP6, AT2G21960, AT2G22080, AT2G22100, AT2G22110, AT2G22120, AT2G22122, SR1, AT2G22370, AT2G22380, PFK5, AT2G22530, AT2G22620, AT2G22730, AT2G22795, HAT9, ACS4, AT2G22821, GRF1, bZIP6, AT2G22905,
SCPL9, MYB70, ATRER1C1, AT2G07900, DEAR3, MIR844, AT2G23348, PAB4, AT2G23390, ACL, AT2G23890, CNGC6, AT2G23985, eIFiso4G2, AT2G24060, CYP71B6, TPS10, AT2G24230, LRL1, AT2G08025, AT2G24360, AT2G24545, AT2G24617, AT2G24780, COL3,
AT2G25070, RR12, AT2G25280, AT2G25400, AT2G25410, RLP21, AT2G25520, AT2G25720, ELF3, AT2G25970, PYL2, ftsh4, HSFA2, AT2G26190, KCS10, AT2G26270, AT2G26390, AT2G26515, BAS1, AT2G26730, AT2G08175, AT2G08180, AT2G26780, AT2G26790, GRV2,
COPT6, AT2G27080, AT2G27090, SE, AT2G27180, PAP12, NTL8, AT2G27313, OTLD1, AT2G27360, AT2G08195, AT2G08200, AT2G27385, ATCOAE, AT2G27680, AT2G27770, AGO5, SCPL51, CPN60A, AT2G28050, AT2G08215, AT2G28080, AT2G28140, ARF10, GLYI8,
AT2G28450, AT2G28460, LBD11, AT2G28510, AT2G28570, AT2G28790, AT2G28810, XBAT31, AT2G29030, CYP707A2, AT2G08315, PUM1, AT2G29263, AT2G29310, TRI, GSTU7, AT2G29430, GSTU5, AT2G29452, GSTU1, PH1, OTP81, ABCG31, CYP5, ZIP6,
UBA1, AT2G30115, U2B'', FC2, TPP, AT2G08390, AT2G30450, AT2G30460, RPT2, AT2G08395, AT2G08400, AT2G30530, AT2G08405, AT2G30650, AT2G30766, PSBP-2, SWAP70, AT2G30925, AT2G30930, AT2G31130, AT2G08430, ADS2, GPX2, AT2G31670, AT2G31730,
UGT74D1, PARG2, LCR76, CNX2, AT2G32000, PTAC18, AT2G32190, AT2G32235, GLR3.5, AT2G32415, AT2G32430, AT2G08525, ARASP, MAPKKK17, AT2G08545, AP4.3A, ZFN2, SAR1, AT2G33180, HSP60-2, AT2G33220, AT2G33360, RD20, arpc2b, AT2G33390,
GLTP1, BBX12, AT2G08590, BUBR1, GALS1, LYK5, SWI3B, AT2G33690, PHO2, AT2G08630, SPL3, AT2G33815, AT2G34160, AT2G34250, AT2G34585, AIR9, ACD11, PHB, FAH1, MEE23, AT2G34840, AT2G34985, AT2G34990, ATL9, TO1,
GlcNAc1pUT2, AT2G35070, AT2G35170, AT2G35430, AT2G35450, AT2G35460, PGSIP7, AT2G35750, scpl26, AT2G35790, AT2G35820, AT2G08775, AT2G35880, AT2G35965, YLS9, EMB3114, E2F3, HVA22J, AT2G36026, ABS2, AT2G36130, AT2G36220, TRM27, AT2G36430, FBA6,
ECP63, AT2G08820, AT2G36770, DOGT1, GSL8, AT2G36860, AT2G36885, SIGF, AT2G37000, AT2G37050, RIP2, AT2G37100, AT2G37200, LOG3, AT2G37230, ABCI16, NAKR2, ZAT11, AT2G08875, AT2G37530, AT2G37670, FHY1, AT2G37730, ChlAKR, AT2G37950,
AT2G08900, AT2G08905, PDX1L4, AT2G38250, AMT2, PYL4, IREG1, AT2G08965, WRKY33, CIPK22, TFIIS, AT2G08975, AT2G38640, AT2G38680, AT2G38730, AT2G38740, AT2G39040, EMB2799, AT2G09005, ATATH8, SNZ, AT2G39280, PGP1, AT2G39360, AT2G39375,
AT2G39640, BIK1, AT2G09070, AT2G09075, PROT1, AT2G39920, ISA1, AT2G39980, EIF2, ATH9, AT2G09115, AT2G40130, GEA6, AT2G09140, AT2G40270, AT2G40290, DREB2C, AT2G40630, WRKY55, AT2G40770, AT2G40780, AT2G40800, DPE2, AT2G09205, UMAMIT11,
UBP5, AT2G40935, MYBC1, AT2G41050, AT2G41060, AT2G09220, TCH3, AT2G41150, AT2G41231, RR3, AT2G41342, AUG1, AT2G09255, AT2G09270, AT2G41410, AT2G41417, ACA4, AT2G09285, ABCA1, AT2G41705, AT2G41780, AT2G41830, AT2G41870, OXS2, AT2G41910,
AT2G41920, AT2G41990, NUDX23, AT2G42080, AT2G42150, SPL9, UVI4, AT2G42270, FBH4, AT2G42330, AT2G42350, AT2G42360, AT2G42480, AT2G42485, COR15B, MAX2, AT2G09395, AT2G42690, AT2G42700, ML2, AT2G43110, AT2G43160, AT2G43235, AT2G09435, AT2G43300,
AT2G43310, AT2G09440, AT2G43340, AT2G43460, AT2G43530, AT2G43535, AT2G09490, IQD14, AT2G43690, SSI2, AT2G43800, AT2G43850, 5PTase12, HOL2, AT2G44040, COS1, AT2G44130, MTHFR2, MAP2A, EDE1, AT2G44255, AT2G44330, BGLU15, PEN2, AT2G44500,
AT2G44630, AT2G44640, AT2G44710, DAD1, AT2G44940, HUB1, AT2G45040, HAM1, AT2G45180, DHDPS2, AUR3, AT2G45520, AT2G45530, AGL20, TCP9, AT2G45700, AT2G45710, AT2G45850, BRM, AT2G46040, AT2G46060, CPC, CNGC12, AT2G46490, SDH4,
AT2G46520, AT2G09730, AT2G46535, AT2G46550, AT2G46560, AT2G46567, LAC6, DAG2, KCS13, AT2G46765, AT2G46810, AT2G09760, AT2G46890, AT2G46995, SPL1, SDR3, AT2G47200, AT2G47250, AT2G47485, AT2G47610, AT2G47630, AT2G47680, AT2G47690, AT2G47710, AT2G47720,
GSTF8, ABCC4, Tic20-II, AT2G47844, AT2G47850, AGP26, AT2G47935, DEG2, AT2G47960, SCC3, MUB1, KIN10, AT3G01300, AT3G01005, AT3G01360, CFM2, AT3G01430, AT3G01435, PnsL3, AT3G01660, AT3G01710, AT3G01720, AT3G01055, AT3G01820, AT3G01830,
AT3G01961, SRG3, KUP3, AT3G02080, MPPBETA, LNG2, COL2, AT3G02390, AT3G02400, AT3G01135, AT3G02700, AT3G02710, AT3G01145, AT3G01155, AT3G02832, SKOR, AT3G02880, ARFB1C, AT3G03272, CYP89A9, NPC3, AT3G03610, AT3G03620, AT3G03770, AT3G03776,
AT3G03845, AT3G03847, SAUR26, AT3G03870, AT3G03880, AT3G04010, AT3G04020, APY1, AT3G01395, GLR1.1, AT3G04230, LTL1, AT3G04360, PDLP4, AT3G04470, WRKY39, AT3G04820, AT3G04830, AT3G01525, DRT102, AT3G04890, AT3G04920, AT3G01595, AT3G05050, AT3G05150,
AT3G01615, AT3G05180, AT3G05190, AT3G05300, RAD9, CPA, AT3G05620, AT3G05625, RLP33, U1.7, NF-YA2, RECQI1, TRM6, AT3G05755, AT3G05760, AT3G05770, INVH, AT3G05830, ATSK12, APC11, RCI2B, AT3G05905, AT3G05910, AT3G05936, NP3,
AT3G06200, AT3G06240, AT3G06270, MEE32, AGP27, NHX4, TLP9, ATG8H, AT3G06530, AT3G06760, MORF3, IBR3, BRCC36B, AT3G06840, AT3G06870, ULP1A, AT3G06920, NSN1, AT3G07055, emb1974, AT3G01935, AT3G07120, PAP15, GSL10, AT3G07170,
AT3G07190, AT3G07200, AT3G07230, AT3G07250, AT3G07255, AT3G07310, AT3G07690, AT3G07700, AT3G07710, AT3G07720, ADA2A, AT3G07750, Hsp89.1, AT3G07790, AT3G07820, PIP5K6, MAPKKK6, SCPL27, PLC2, AT3G08520, AT3G08610, AT3G08636, AT3G08640, LTP6, AT3G08780,
AT3G08790, AT3G08820, AT3G08840, AT3G08920, AT3G08930, AT3G09030, AT3G09040, AT3G09050, AT3G02095, AT3G09080, AT3G09085, AT3G09180, AT3G09200, AT3G02155, MIR2111a, AT3G02165, ORP3B, AT3G09590, LOG2, AT3G09890, AT3G10020, AT3G10090, RECA3, AT3G10180, AT3G10190,
GYRB1, KCS14, AT3G10300, AT3G10330, LGO, AT3G10527, AT3G10540, NUDX26, AT3G02365, AT3G10630, ASD1, MIR158a, AT3G10750, GLY2, AT3G10860, LSF2, AT3G10950, RLP34, AT3G11130, AT3G11210, ATE2, AT3G11250, UGT76B1, AT3G11385, AT3G11402,
PP2CA, AT3G11530, NHL2, ATFP8, AT3G11740, SYP121, AT3G11890, AT3G12000, AT3G12010, TBL1, FLR1, SCPL15, TGA6, ELC, AT3G12410, FYD, AT3G12585, AT3G12587, AT3G12640, AT3G12760, AT3G12910, AT3G13120, AT3G13175, AT3G13275, AT3G13277,
AT3G13280, VCR, VCS, PA200, AT3G13335, WIP3, AT3G13480, AT3G13510, AT3G02725, AT3G13525, MYB5, ABCE1, AT3G13650, AT3G13660, LDL2, AT3G13690, AT3G02775, ATBFRUCT1, AT3G02785, AT3G13800, IDD11, AT3G13940, AT3G14067, HAOX2, AT3G14160,
AT3G14200, AT3G02895, AT3G14240, WAG2, MIR169f, AT3G14390, AT3G14430, GGPS3, AT3G14750, AT3G14760, AT3G14855, AT3G14960, AT3G14970, PRPS20, AT3G03035, AT3G03045, AT3G03055, AT3G03065, AT3G15220, AT3G15240, AT3G15570, AT3G15578, APG8H, AT3G15585, AT3G15640,
AT3G15650, AT3G15720, AT3G15750, PDX1.2, AT3G16210, AT3G16270, AT3G03285, AT3G03295, PAB6, AT3G16780, AT3G16800, PUM24, LPD1, AT3G16990, UBC32, AT3G17090, AT3G03455, EMB2786, AT3G17350, AT3G17365, AT3G17370, AT3G03495, AT3G03505, YSL5, AT3G17920,
HAL3A, MPK9, AT3G03605, NRPD2B, AT3G18210, AT3G18215, AT3G03645, AT3G03655, AT3G18230, AT3G18310, AT3G03675, ATSYTF, AT3G18420, AT3G18430, AT3G03685, AT3G03695, ILR2, AT3G18510, AT3G18535, AT3G18560, AT3G18640, AT3G18930, AT3G18957, AT3G18960, AT3G19000,
AT3G19035, KRP6, AT3G19274, AT3G19300, AT3G19310, AT3G19330, PUB25, AT3G03875, AT3G19690, ARC5, AT3G03905, NTMC2T5.2, PRP40C, AT3G03925, AT3G19895, STP4, AT3G19950, FYPP3, CYP705A18, AT3G20180, PRK4, LpxK, AT3G20690, AT3G20760, AT3G04035,
TOP6B, AT3G20790, AT3G20820, AT3G20870, AT3G04065, AT3G21210, ABCC8, AT3G04095, AT3G21340, MED6, DXPS1, AT3G21670, AT3G21690, AT3G21710, HYR1, UGT71B6, AT3G21781, ATXR2, AT3G21825, AT3G22104, CWLP, AT3G22250, NRPB5, PMH2, TIC,
AT3G22436, AT3G22440, AT3G22450, NET1A, AT3G04305, AT3G04315, AT3G22970, RLP36, ETR2, TDR1, AT3G23255, LSH4, FIB4, EDA6, AT3G23530, AT3G23570, RNR2A, KINESIN-12B, AT3G23860, AT3G23870, AT3G23880, AT3G23900, AT3G24030, GATA1, AT3G24068,
AT3G24070, GFAT, AT3G24120, MYB305, AtSec20, HCF101, ALDH2C4, AT3G04745, PERK1, AT3G04755, AT3G24570, AT3G24575, AT3G24580, AT3G24780, AT3G25030, AT3G25260, AT3G25570, AT3G25573, AT3G25805, AT3G25870, AT3G26020, AT3G26140, AT3G05005, CYP71B34, CYP71B35,
AT3G26395, EIF4B1, AT3G26440, AT3G26445, AT3G26512, AT3G26540, ARO4, AT3G26616, ERF1-3, AT3G26630, LWD2, GAPA, MIR169m, MIR169n, AT3G26890, AT3G26934, AT3G26990, AT3G27100, AT3G27110, AT3G05205, AT3G27270, G6PD5, AT3G27325, AT3G27416, AT3G27420,
AT3G05245, AT3G27475, AT3G27520, GC6, AT3G27570, MYB118, AT3G27880, AT3G27906, TBL22, AT3G28480, AT3G28670, AT3G29033, AT3G29173, AT3G29240, AT3G29305, AT3G29310, PHS1, AT3G30390, ERD5, ARP6, AT3G06325, MIR5642a, AT3G41761, AT3G41762, AT3G43420,
AT3G43520, AT3G43580, AT3G43610, AT3G43670, AT3G44120, AT3G44190, CAF1a, AT3G06755, NIT3, AT3G44326, AT3G44430, AT3G44435, AT3G44450, HDA9, AT3G44820, AT3G44955, XTH31, SETH2, AT3G45230, AT3G45260, AT3G07125, AT3G45420, TET3, DOF6, PHOT1,
AT3G07315, EXLA1, HTB9, HTB11, RPS15AD, ZAT7, UTR5, AT3G07355, AT3G46210, AT3G46220, HERK1, AT3G46450, AT3G07435, AT3G46600, AT3G46610, AT3G07505, AT3G46617, MIR5651, RDUF1, AT3G46630, PCL1, AT3G46680, TOC75-III, AT3G46750, PTAC16,
TOPP5, PHS2, AT3G07635, AT3G47090, AT3G47100, AT3G07655, AT3G07665, AT3G47210, AT3G07675, MIR2933b, HSD3, AT3G47370, LHCA4, AT3G07775, AT3G47540, AT3G47670, AT3G47675, MAG2, AT3G07805, ABCA2, ABCA4, ABCA7, ALDH2B4, AT3G07875, ATM,
AT3G48200, MIR861, PIMT1, AT3G07935, AT3G07945, BT2, AT3G48390, AT3G48420, AT3G48440, AT3G48450, PDE312, NPC6, AT3G48660, IDN2, AT3G08005, SPT1, HSP93-III, AT3G48880, MAPR3, AT3G48980, AT3G49050, AT3G49070, PRXCA, PRXCB, AT3G49160,
AT3G49230, AT3G49350, CID10, AT3G49460, NACA2, AT3G49480, RDR6, AT3G49510, NAC062, BCAT3, AT3G49770, AT3G49840, AT3G08085, AT3G49900, AT3G49950, AT3G49980, AT3G50230, CEJ1, AT3G50270, AT3G50380, UGT72E1, AT3G50810, AT3G50840, AT3G50910, BCS1,
PLP3a, LTI30, AT3G51135, AT3G51140, AT3G51265, AT3G51270, AT3G51330, AT3G51340, AT3G51370, FER, EM1, CAM9, AT3G51950, AT3G51980, AT3G51990, NRPB11, AT3G52100, PSRP2, AT3G52155, PHF1, LTA3, AT3G52350, AT3G52360, PUB22, AT3G52500,
AT3G52520, AT3G52565, AT3G52570, AT3G52710, AT3G52740, AT3G52760, AT3G52765, FBA8, FK, AT3G52941, AT3G52950, PAL2, AT3G53380, AT3G53390, AT3G53640, AT3G53650, CHX20, AT3G53890, AT3G53950, AT3G54363, AT3G54390, AMP1, AT3G54730, ARP1, AT3G54790,
AT3G54800, AT3G55020, AT3G55070, AT3G55080, MIR172d, AT3G55570, AT3G08545, AT3G55600, ROPGEF6, U5.4, AT3G55665, AT3G56050, AT3G56060, AT3G08665, AT3G56460, AT3G56470, AT3G08685, AT3G56480, AT3G56580, SEC15A, SDP1-LIKE, AT3G57170, ACA11, AT3G57350, AT3G57360,
AT3G08905, AT3G57465, NTT, AT3G08965, AT3G57680, AT3G08975, AT3G57710, AT3G57720, U2.3, AT3G57770, AT3G57890, AT3G57990, AT3G58020, AT3G58035, AT3G58060, AT3G09065, AT3G09095, BZIP61, AT3G58165, AT3G58430, SPP1, AT3G09135, AT3G58540, AT3G58560, AT3G58600,
AT3G58610, AT3G09145, WRKY69, CSY2, AT3G58760, SHP1, AT3G58820, PAR2, AT3G58860, AT3G58930, AT3G58980, IPMI1, AT3G59000, ABCC10, AT3G59210, TXR1, AT3G59290, AT3G59390, GUN4, RBL13, AT3G59540, SYN3, AT3G59650, AT3G59800, LSM6A,
AT3G09265, AT3G59940, AT3G59980, AT3G60150, AT3G60200, SHOT1, AT3G60450, CYCP3;2, AT3G60800, AT3G60805, AT3G60810, MAP65-4, AT3G60850, AT3G60860, AT3G60960, GAUT1, FUS6, AT3G61300, CYSC1, LHCA2, POB1, AT3G61680, AT3G61750, AT3G61755, DL1B,
AT3G61770, AT3G61790, AT3G61800, AT3G61826, RS31, AT3G61870, AT3G61920, AT3G61930, AT3G61962, GLP10, PIL2, AT3G62260, CP12-2, SAF1, AT3G62450, AT3G09775, AT3G62540, AT3G62550, AT3G62580, AT3G62620, ABCC14, BGLU8, AT3G62780, APG3, AT3G62920,
AT3G62940, AT3G62970, AT3G62990, AT3G63020, MBD4, EDL3, IPT3, MIRO2, AT3G63210, AT3G63340, AT-HSFA7B, APG1, GG1, BB, UNE11, CRCK2, ATI2, GPAT8, AT4G03605, CCT, AT4G00500, AT4G00520, KEA2, FRI, AT4G00700,
BSK3, SETH5, AT4G00810, AT4G00990, AT4G03805, AT4G03815, PYL7, AT4G03845, PIPK10, AT4G01200, AT4G01280, AT4G03875, NTM1, ABC1, MYB55, AT4G01700, AT4G03985, WRKY47, AT4G01735, AT4G01740, ABCB3, AT4G01890, U2.9, AT4G01910, AT4G01915,
NFU1, AT4G02000, AT4G02370, AT4G02405, AT4G02410, AT4G02420, AT4G02425, SR34b, GSTF2, AT4G02580, AT4G02630, AT4G02650, AT4G04335, AT4G02920, AT4G02940, AT4G03010, XTH9, AT4G03340, AT4G04535, AT4G03360, DFL2, AT4G03450, AT4G03505, AT4G03820, MEE51,
AT4G04180, EMB2369, AT4G04940, AT4G04960, AT4G04972, FBS3, UBQ11, AT4G05150, RFNR1, AT4G05400, YAO, DDB1A, RAP2.9, VFB3, AT4G07408, UMAMIT17, AT4G05425, AT4G05445, AT4G08460, AT4G08850, AT4G08960, FBW2, AT4G09160, NdhT, AT4G05735,
AT4G09965, AT4G09970, EMB1691, AT4G10030, AT4G10060, AT4G10070, AT4G10080, bbx23, ATHSP22.0, AT4G05775, AT4G10265, AT4G10270, LHCB5, AT4G10440, AT4G10820, AT4G10910, KELP, AT4G10930, TUF, AT4G11160, AT4G11230, SGT1B, AT4G11270, MPK5, AT4G11450,
CRK30, AT4G11560, AT4G11570, HAP2, AT4G11870, AT4G12010, WRKY19, AT4G12065, AT4G12070, AT4G12150, AT4G12190, CYP706A6, CYP706A7, AT4G12580, ORC1B, AT4G12640, AT4G12830, MHK, AT4G13030, AT4G13100, AT4G13180, CYP71A20, AT4G13490, MIR863, AT4G06080,
AT4G06135, AT4G13580, AT4G13590, NOV, AT4G13840, AT4G13918, AT4G14000, RALFL32, MEE48, AT4G14100, COP9, AT4G14120, ARPC4, AT4G14240, AT4G14260, AT4G14270, AT4G14290, AT4G14300, AT4G14305, AT4G14390, AT4G14420, IAA14, AT4G06200, AT4G14650, APS3,
CLL2, AT4G14730, AT4G06225, AT4G06235, AT4G06240, AT4G06245, AT4G06250, AT4G06255, HSP1, OFP11, SECE1, AT4G14905, AT4G14970, AT4G15000, AT4G15075, CYP97B3, AT4G15120, AT4G15140, SDG2, AT4G15240, AT4G15245, AT4G15470, UGT84A4, RALFL33, RH1,
NRPD4, U4atac, AMSH3, AT4G16150, AT4G16470, AT4G16475, INT4, AT4G16490, MES16, AT4G16695, AT4G16748, AT4G16750, AT4G16880, AT4G16900, AT4G16915, AT4G16970, AT4G16980, AT4G16983, AT4G17420, AT4G17430, HAT1, RAB1C, AT4G17540, GATA26, AT4G17616,
AT4G17660, HSF1, AT4G17760, AT4G17765, TPS5, PYR1, MYC4, AGD8, AT4G17940, AT4G18180, AT4G18220, AT4G18215, TRANS11, AT4G18280, AT4G06780, AT4G18395, AT4G18670, AT4G18740, DOT4, RLP51, AT4G18820, AT4G06855, AT4G18900, AT4G18930, NLM1,
EDR2, AT4G06875, AT4G19150, AT4G19390, AT4G06880, MIR168a, AT4G19500, ARA7, NPR4, AT4G06910, MIR4240, ChiC, EMB1895, AAH, AT4G20250, PCAP1, AT4G20310, JMJ14, AT4G20430, smB, AT4G20770, CML42, AT4G20820, AT4G20830, AAT1,
ATK1, PSBQA, MIR867, CRK29, STP12, AT4G07020, VAL3, AT4G21740, AT4G21770, AT4G21780, AT4G21926, CPK15, AT4G21950, PRXR1, AT4G22240, AT4G22290, AT4G07070, AT4G07075, MIR8176, AT4G22320, ATCES1, AT4G22350, AT4G22360, TPPG, AT4G22630,
LBD32, CYP706A2, AT4G22790, AGL19, TRM11, AT4G23040, AT4G23050, CRK11, CRK18, CRK19, AIRP1, WRKY29, AT4G23680, CHX17, MIR319a, AT4G07175, AT4G23840, AT4G23910, AT4G23915, UGE2, ARF9, CSLG3, AT4G24050, AT4G24160, AT4G07250,
WRKY7, cpHsc70-1, AT4G24290, AT4G24300, AT4G24310, AT4G24440, ZIM, HB22, ECIP1, AT4G07285, AT4G24805, AT4G24840, HVA22D, TPD1, UMAMIT16-psi, ACP4, CHLM, PMSR4, OLEO1, AT4G25280, SHB1, ABCB28, CBF1, RS40, AT4G25610,
DTX35, ACD1-LIKE, AT4G25660, AT4G25690, BETA-OHASE 1, XTR6, AT4G25890, AT4G25900, PSD3, AT4G26190, AT4G26240, GolS6, WRKY20, AT4G26660, EXT-like, AT4G26810, AT4G26820, ATRBP45C, EMB2788, AT4G27290, AT4G27300, AT4G07805, AT4G27480, RRP41L, AT4G07865,
AT4G27510, ENODL2, AT4G27530, AT4G27585, VPS26B, AT4G27840, AT4G27845, AT4G27900, PYL10, MTM1, UBC9, AT4G28030, UMAMIT33, AT4G28180, AT4G28240, EXPB3, AT4G28440, PHB1, CRU3, PSB28, AT4G28703, AT4G28706, XIH, AT4G29030, AT4G29037,
RPT2a, AT4G29050, emb2726, AT4G29090, AT4G29103, AT4G08055, HXK1, AT4G08065, AT4G29240, AT4G29260, AT4G08085, AT4G29310, AT4G29360, AT4G29590, AT4G29610, AT4G29680, MKK2, MTO2, AT4G29850, ACA10, AT4G29930, AT4G30060, HMA3, AT4G30130, XTH19,
ABCE3, AT4G30310, AT4G30320, DGK7, AT4G30350, CNGC17, AT4G30370, AT4G30470, ATS2, AT4G30620, AT4G30630, AT4G30780, HHP2, AT4G30910, LRL2, AT4G08425, AT4G31010, AT4G31070, AT4G31075, AT4G31080, AT4G31130, AT4G31200, AT4G31210, AT4G31420, AT4G31430,
AT4G31450, UTr7, REM1, TAFII15, ASP5, AT4G32060, Phox4, PANK2, AT4G32190, AT4G32230, AT4G08665, AT4G32272, AT4G32290, SD2-5, AT4G32340, AT4G32620, AME3, PERK14, AT4G32765, VTE1, AT4G32860, GATA9, AT4G08715, ATH1, AT4G33150,
AT4G33170, AT4G33230, EIF3K, AT4G08785, AT4G33560, AT4G33700, AT4G33770, AT4G33885, AT4G33910, AT4G33930, AT4G33940, AT4G33980, AT4G08865, AT4G33985, AT4G34090, CER9, LEJ1, UGT73B3, UGT73B2, AT4G34139, SEP1, EDA9, AT4G08955, AT4G34220, AT4G34310,
XLG2, CHB3, AT4G34500, KCS17, ADC2, AT4G34750, AT4G09045, AT4G09055, AT4G34800, XDH2, AT4G34910, BGAL11, RAC3, AT4G35025, AT4G35030, AT4G35160, LHT7, BSK1, AGF1, AT4G35410, CLC-E, AKR2, WOX13, AT4G09175, HMGB5,
RKD5, AT4G35720, AT4G35750, PLDDELTA, NRPB1, AT4G35810, AT4G35880, FBS4, AT4G36000, J11, AT4G36052, AT4G36120, AT4G36130, AT4G36140, AT4G36150, AT4G09265, CRH1, CRT1, AT4G36370, AT4G36515, AT4G36600, AT4G36750, AT4G36840, IRX14, AT4G36970,
AT4G37030, AT4G09485, AT4G37380, BRU6, AGP18, SRFR1, AT4G37550, NPY5, bZIP7, ANT, AT4G37820, PCK1, AT4G38060, AT4G38100, AT4G38225, CGL1, AT4G38250, AT4G38280, AT4G38310, HHP5, AT4G38550, CRK26, AT4G38932, AT4G38940, FBA2,
GH9B18, AT4G39020, BZS1, VHA-A3, AT4G39140, AT4G39190, AT4G39195, AT4G39230, AT4G39235, AT4G09855, PLS, CYP96A12, AT4G39530, SK2, AT4G39630, AT4G39830, AT4G39900, LCR45, POR, AT4G39925, AT4G39930, AKN2, AT4G09985, AT4G39985, RABA4B,
SNRK2.7, AT4G40011, AT4G40020, LAC10, AT5G01210, AT5G01305, AT5G00755, TAAC, LECRKA4.3, AT5G00785, AT5G01720, AT5G01780, AT5G01880, WRKY62, AT5G01910, STN8, AT5G02000, MT2B, AT5G02385, AT5G02435, AT5G02440, AT5G00850, AT5G00855, DPA, AT5G02480,
HSC70-1, AT5G02570, AT5G02580, NAKR1, AT5G02610, AT5G02615, ANK1, AT5G02720, AT5G02730, AT5G02740, AT5G02870, UPL4, AT5G02890, AT5G03060, IMPA-9, LPPgamma, AT5G03180, LAC11, AT5G03310, AT5G03430, RAB8C, AT5G03560, IREG2, AT5G00930, ATMDAR2,
PTL, AT5G00935, AT5G03920, AT5G03930, AT5G04010, AT5G04160, AT5G04170, AT5G04267, AT5G04310, AT5G04420, BTR1L, AT5G04440, PDK1, AGL99, AT5G04860, AT5G05110, AT5G01055, AT5G05530, SDN2, AT5G05550, EMB2771, AT5G05598, AT5G05600, ATL43, UGT76C1,
AT5G01255, AT5G06410, AT5G06420, ABCG22, UBP12, AT5G06670, SPC98, AT5G06700, AT5G06790, PGIP1, OBF5, AT5G06990, ST2A, BAG3, RBL3, AT5G07340, Tudor1, AT5G01415, PEI1, AT5G07571, AT5G07572, AT5G07580, AT5G07860, AT5G08010, AT5G08060,
EMB1873, TCP11, AT5G08510, AT5G08565, AT5G09310, PELPK2, AT5G09540, GDI, PPa6, AT5G09655, PMDH2, AT5G09670, RLF, AT5G09760, AT5G09770, AT5G09850, THO1, AT5G09876, CYP78A7, FD4, SULTR2;1, ANNAT7, AT5G10235, AT5G10290, MES5,
AT5G10420, AT5G10435, AGP4, AT5G10560, AT5G10630, AT5G10650, AT5G10820, AT5G10830, MIR156d, AT5G10950, AT5G11010, AT5G11090, APT5, AT5G11225, HY5, AT5G11350, AT5G11360, AT5G11370, AT5G11420, CID5, PPD5, AT5G11480, AT5G11490, AT5G11500, TINY2,
NADP-ME2, AT5G01885, AT5G11940, AT5G11975, AT5G01925, CYS1, CLT3, LRP1, AT5G12340, AT5G12350, AT5G12440, AT5G12460, NF-YA1, GSL12, EMB3011, NAC083, AT5G02075, PBS3, Rap2.6L, NEF1, AT5G13470, SULTR4;1, AT5G13565, AT5G13590, AT5G13600,
AT5G13610, PAO1, AT5G13760, AT5G13770, AT5G02125, AT5G13940, AT5G13970, AT5G13980, AT5G02135, PHT3;1, AT5G14050, CHC1, AT5G14360, AT5G14430, AT5G14440, AT5G14450, AT5G14495, AT5G14520, DRM2, AT5G02265, SK13, AT5G14690, AT5G14700, AT5G14730, AT5G14770,
AT5G14820, CNGC18, AT5G14890, AT5G14920, GMII, AT5G14980, AT5G14990, AT5G15120, AT5G15190, AT5G15260, AT5G15280, ENODL17, EDL1, AT5G15500, AT5G15510, AT5G15520, BCCP2, AT5G15570, AT5G15640, AT5G15660, AT5G15690, GLIP7, AT5G15790, AT5G02455, AT5G02465,
MIR865, AT5G15843, COL1, AT5G15853, PCME, AT5G16040, AT5G16060, AT5G16170, CRS1, AT5G16250, ELF9, AT5G16280, AT5G16380, TRXF2, AT5G16520, TOZ, ITPK1, AT5G16800, AT5G02595, AT5G17000, ARFB1B, AT5G17165, NAC086, AT5G17270, AT5G17380,
AT5G17390, AT5G17650, AT5G17660, AT5G17670, AT5G17760, AT5G17840, AT5G02805, AT5G17900, ATMS1, AT5G18015, SAUR20, AT5G02865, AT5G18030, SAUR24, AT5G18085, AT5G18090, AT5G18130, AT5G18230, AT5G18245, AT5G18260, ANAC087, SIP1;2, AT5G02885, NAC088, AT5G18310,
PIR121, NUFIP, AT5G18500, AT5G18590, AT5G18600, AT5G18970, AT5G18980, BPM1, MPK16, AT5G19095, AT5G19100, AT5G19110, AT5G19120, AILP1, ECR1, AT5G19300, CHR23, AT5G03075, AT5G19340, CLT1, AT5G19390, CDPK19, OFP8, TUA3, RAP2.11,
MED31, AT5G19930, AT5G19940, RAN-1, AT5G20225, BCB, AT5G20447, AT5G03125, HDK, AT5G03155, XIK, AT5G20500, AT5G20580, TBL5, AT5G20740, AT5G20790, AT5G20885, FBX2, AT5G21130, AGO9, CIPK26, AT5G03325, AT5G03335, RHF2A, RFC1,
AT5G22080, AT5G22280, AT5G22315, AT5G22450, AT5G22505, MIR8173, INV-E, AT5G22520, AT5G22555, AT5G22850, AT5G03535, CHX9, AT5G22920, TGH, NF-YB13, PFD5, AT5G23400, AT5G23460, AT5G23470, PDR2, DUF8, AT5G23850, AT5G23920, FRO4, AT5G24165,
AT5G03695, AT5G03715, MEB2, YSL2, CID13, AT5G24450, AT5G03755, AT5G24735, AT5G24810, AT5G24820, AT5G24840, AT5G24990, AT5G25010, AT5G25050, AT5G03935, EBF2, CYCA2;1, AT5G25430, DGR2, AT5G25625, AT5G25630, EIF3B-2, AT5G25800, tny, AT5G25820,
RLP52, HDA2, AT5G26262, MSS1, AT5G26360, AT5G26717, AT5G26731, AT5G26700, AT5G26600, SK 11, AT5G26770, LON1, GID1C, AT5G27330, AT5G27340, SFP2, AT5G27395, MIR5657, HTA7, RECQSIM, AT5G04545, AT5G27890, AT5G04785, AT5G28620, AT5G32450,
AT5G35170, PTM, SOS2, AT5G35430, AT5G35740, SAP, ACS, BGLU42, AT5G36900, AT5G36925, AT5G37220, AT5G37230, AT5G37340, AT5G37350, AT5G37440, AT5G37520, AT5G37540, AT5G37710, AT5G37730, AT5G37790, OXP1, PMI15, AT5G38155, AT5G38160, AT5G38212,
AT5G05745, RBCS3B, SPH8, AT5G38540, AT5G38640, AT5G38710, AT5G38720, AT5G38730, AT5G05785, AGL77, AT5G39240, EDL2, AT5G39535, AT5G40348, CRK42, AT5G40405, AT5G06065, AT5G40460, AT5G40520, AT5G40530, AT5G40690, LHT1, AT5G40790, AT5G40800, UPM1,
AT5G06085, AT5G41025, AT5G41110, AT5G41170, AT5G41310, GL3, AT5G41330, AT5G41420, AT5G41640, AT5G41650, AT5G41685, AT5G41690, AT5G06205, CIP1, AT5G42000, ABIL4, AT5G42050, AT5G42092, AT5G42470, AT5G42720, AT5G06415, AT5G42880, AT5G06435, RD21B, AT5G43064,
AT5G06475, AT5G43260, AT5G43520, AT5G43620, TZP, AT5G43660, AT5G43910, HOT5, RLT2, AT5G44290, AT5G44410, AT5G44520, AT5G44580, AT5G44582, AT5G44600, AT5G44680, GSO2, MORF4, CHR4, LAZ5, AT5G45120, AT5G45275, AT5G45290, BMY2, CLPP4,
AT5G45480, AT5G45490, AT5G45500, AT5G45620, AT5G45660, RHA1, AT5G45720, AT5G45740, AT5G45745, RABA1c, AT5G45880, APG7, APE2, AT5G46170, MCM3, KASI, AT5G46325, U6.29, WRKY8, RPS6, AT5G46640, AT5G46710, AT5G46730, LBA1, AT5G47060,
CKB1, AT5G47090, AT5G47130, GATA27, AT5G47180, RPS19, RABA5a, AT5G48140, PAT1, NSP5, AT5G48190, MIR2939, MIR4243, AT5G48280, ADG1, RUG2, AtSPO22, AT5G07145, AT5G48440, DIR1, AT5G48657, AT5G48660, AT5G07195, KAT5, AT5G07295,
AT5G07325, AT5G49060, AT5G49120, AT5G49170, AT5G07355, RLP56, AT5G49430, AT5G49435, AT5G49440, AT5G49525, PNG1, AT5G49645, AT5G49665, AT5G07455, MMT, RUS6, CLC-C, AT5G49990, AT5G07565, AT5G07575, CP31B, AT5G50370, CPI1, RGP4, AT5G50900
